Smoothened D473H mutant (SMO D473H)
Therapeutic Target Database, patented-recorded target

Gene: SMO
Synonyms: Smo-D473H mutant; SMOH D473H mutant; Protein Gx D473H mutant
Class: GPCR frizzled
Function: Binding of sonic hedgehog (SHH) to its receptor patched is thought to prevent normal inhibition by patched of smoothened (SMO). Required for the accumulation of KIF7, GLI2 and GLI3 in the cilia. Interacts with DLG5 at the ciliary base to induce the accumulation of KIF7 and GLI2 at the ciliary tip for GLI2 activation. G protein-coupled receptor that probably associates with the patched protein (PTCH) to transduce the hedgehog's proteins signal.

Drugs by highest clinical status
Patented: PMID25726713-Compound-17 (antagonist)
